lin-39 (Homeobox protein lin-39)
Caenorhabditis elegans, TransmiR v3, ChIP-seq

Level 1: binding at a predicted promoter (24):
cel-mir-1830, cel-mir-2215, cel-mir-2216, cel-mir-2221, cel-mir-230, cel-mir-231, cel-mir-239a, cel-mir-243, cel-mir-246, cel-mir-249, cel-mir-34, cel-mir-354, cel-mir-356a, cel-mir-50, cel-mir-52, cel-mir-5549, cel-mir-5595, cel-mir-60, cel-mir-62, cel-mir-8186-1, cel-mir-8192, cel-mir-8211, cel-mir-84, cel-mir-86

Level 2: binding at a promoter supported by high-throughput data (5):
cel-mir-55 cel-mir-56 cel-mir-54 cel-mir-8186-2 cel-let-7
